Ascorbate degradation
Mus musculus, PANTHER Pathway, Enrichment Map gene sets

Identifier: P02729
Note: members projected from human orthologs

Genes (1):
- Rpe (ribulose-5-phosphate-3-epimerase)
